Organism: Homo sapiens
Source: Enrichr library DisGeNET
Set type: genes associated with a disease
Resource: https://www.disgenet.org

Genes (14):
- GH1 (growth hormone 1)
- PTRH1 (peptidyl-tRNA hydrolase 1 homolog)
- ENPP1 (ectonucleotide pyrophosphatase/phosphodiesterase 1)
- CLCN5 (Cl-/H+ antiporter 5)
- RAPGEF5 (Rap guanine nucleotide exchange factor 5)
- PHEX (phosphate regulating endopeptidase X-linked)
- DMP1 (dentin matrix acidic phosphoprotein 1)
- SLC17A1 (solute carrier family 17 member 1)
- FGF2 (fibroblast growth factor 2)
- PTH (parathyroid hormone)
- FGF23 (fibroblast growth factor 23)
- BGLAP (bone gamma-carboxyglutamate protein)
- KL (klotho)
- AVPR2 (arginine vasopressin receptor 2)

Gene set: Rickets, X-Linked Hypophosphatemic
